Carboxypeptidase B2 (CPB2)
Therapeutic Target Database, clinical trial target

Gene: CPB2
Synonyms: Thrombin-activable fibrinolysis inhibitor; TAFI; Plasma carboxypeptidase B; Carboxypeptidase U; CPU; CPB2
Class: Peptidase
EC number: EC 3.4.17.20
Function: Cleaves C-terminal arginine or lysine residues from biologically active peptides such as kinins or anaphylatoxins in the circulation thereby regulating their activities. Down- regulates fibrinolysis by removing C-terminal lysine residues from fibrin that has already been partially degraded by plasmin.

Drugs by highest clinical status
Phase 1: SAR-126119 (inhibitor); UK-396082 (inhibitor); DS-1040 (modulator); SAR-104772 (inhibitor)
Discontinued in Phase 2: AZD-9684 (inhibitor)
Investigative: 3-mercapto-2-(piperidin-3-yl)propanoic acid (inhibitor); 6-Amino-2-(1H-imidazol-4-yl)-hexanoic acid (inhibitor); 3-mercapto-2-(piperidin-4-yl)propanoic acid (inhibitor); 2-(4-benzoylpiperidine-1-carbonyl)benzoic acid (inhibitor); DL-guanidinoethylmercaptosuccinic acid (inhibitor); 2-(3-guanidinophenyl)-3-mercaptopropanoic acid (inhibitor); SQ-24798 (inhibitor); 2-(3-aminophenyl)-3-mercaptopropanoic acid (inhibitor); MN-462 (inhibitor); (+/-)-5-amino-2-(mercaptomethyl)pentanoic acid (inhibitor); DL-benzylsuccinic acid (inhibitor); PMID19954973C4 (inhibitor); PMID14640538C3 (inhibitor)
